microRNA set: Thymoma
Species: Homo sapiens
Database: miEAA, HMDD precursor

microRNAs (6):
hsa-mir-140 hsa-mir-3613 hsa-mir-450b hsa-mir-639 hsa-mir-1976 hsa-mir-542
